Gene list: Decreased Skeletal Muscle Fiber Diameter MP:0009402
Species: Mus musculus
Database: Enrichr library MGI Mammalian Phenotype Level 4 2024
Set type: genes associated with a phenotype
Resource: http://www.informatics.jax.org/

Genes (39):
Acta1 Barx2 Bub1b Capn3 Clcc1 Col13a1 Col25a1 Cth Dmd Dmpk Dnm2 Dock1 Dusp1 Fbn2 Fhl1 Fzd4 Gmppa Lamc1 Lmna Myh3 Neb Pabpn1 Pax7 Plec Plpp7
Ppp3cb Rer1 Rps6kb1 Ryr1 Scyl1 Selenon Ski Slc6a6 Stim1 Tcap Tnnt1 Trim32 Trim72 Usp19
